Relations of Homo sapiens SLC25A3 in curated interaction databases, through Pathway Commons

SLC25A3 interacts with AAR2 (BioGRID) [PMID 28515276]; AATK (IntAct/BioGRID) [PMID 35384245]; ABI1 (IntAct/BioGRID) [PMID 31980649]; ACADM (BioGRID) [PMID 26344197]; ACE2 (BioGRID) [PMID 34709727, 36057605, 36584595]; ACO2 (BioGRID) [PMID 27684187]; ACTB (BioGRID) [PMID 31536960]; ADRB2 (BioGRID) [PMID 23798571]; AFG3L2 (BioGRID) [PMID 26344197]; AGO1 (IntAct) [PMID 17932509]; AGO2 (IntAct) [PMID 17932509]; AGO3 (IntAct) [PMID 19167051]; AGO4 (IntAct/BioGRID) [PMID 19167051]; AGPS (BioGRID) [PMID 31536960]; AIFM1 (BioGRID) [PMID 27218139]; AK2 (BioGRID) [PMID 33961781]; AKAP1 (BioGRID) [PMID 34079125]; AKT1 (IntAct/BioGRID) [PMID 31980649]; ALDH3A2 (BioGRID) [PMID 26344197]; ANG (IntAct) [PMID 28777577]; ANKRD55 (BioGRID) [PMID 31620119]; APBB1 (IntAct) [PMID 24284412]; APP (IntAct) [PMID 30664241]; AQP3 (BioGRID) [PMID 33961781]; ARF6 (BioGRID) [PMID 34079125].
SLC25A3 interacts with ASB10 (BioGRID) [PMID 24337577]; ASXL1 (BioGRID) [PMID 32683582]; ATAD3A (BioGRID) [PMID 26344197]; ATF1 (BioGRID) [PMID 25192599]; ATG16L1 (BioGRID) [PMID 30196744]; ATP12A (BioGRID) [PMID 33961781]; ATP1A1 (BioGRID) [PMID 26344197]; ATP1A3 (BioGRID) [PMID 33961781]; ATP5F1A (BioGRID) [PMID 31536960]; ATP5MK (BioGRID) [PMID 31536960]; ATP5PB (BioGRID) [PMID 26344197]; ATP6V0A1 (BioGRID) [PMID 22939629]; ATP6V0A2 (BioGRID) [PMID 22939629]; ATP6V1B1 (BioGRID) [PMID 22939629]; ATXN3 (BioGRID) [PMID 29111377, 30455355]; AURKA (BioGRID) [PMID 32989298]; BAD (IntAct/BioGRID) [PMID 31980649]; BAG5 (BioGRID) [PMID 32850835]; BIRC3 (BioGRID) [PMID 30948266]; BMI1 (IntAct/BioGRID) [PMID 34316702]; BRD4 (BioGRID) [PMID 30554943]; BRD7 (BioGRID) [PMID 30940648]; BTF3 (BioGRID) [PMID 33644029]; C15orf48 (BioGRID) [PMID 27499296]; C9orf78 (BioGRID) [PMID 35241646].
SLC25A3 interacts with CAD (BioGRID) [PMID 26344197]; CAND1 (IntAct/BioGRID) [PMID 21145461]; CANX (BioGRID) [PMID 26344197]; CCDC8 (BioGRID) [PMID 24711643]; CCNF (BioGRID) [PMID 33729478, 36114006]; CCT3 (BioGRID) [PMID 26344197]; CCT4 (BioGRID) [PMID 26344197]; CCT6A (BioGRID) [PMID 26344197]; CDC42 (BioGRID) [PMID 31536960, 31871319]; CDK2 (BioGRID) [PMID 21319273]; CDK7 (BioGRID) [PMID 36042349]; CDK9 (BioGRID) [PMID 27684187]; CEP192 (IntAct) [PMID 35709258]; CFTR (IntAct/BioGRID) [PMID 26618866, 31324722, 36012204]; CHD3 (BioGRID) [PMID 28977666]; CHD4 (BioGRID) [PMID 28977666]; CHMP4C (BioGRID) [PMID 31586073]; CIC (BioGRID) [PMID 29844126]; CIT (BioGRID) [PMID 31586073]; CLN3 (BioGRID) [PMID 23464991]; CLTC (BioGRID) [PMID 26344197]; CLUAP1 (BioGRID) [PMID 29615496]; CNR2 (IntAct/BioGRID) [PMID 31616248]; COA3 (IntAct) [PMID 23260140]; COPS5 (IntAct/BioGRID) [PMID 21145461].
SLC25A3 interacts with COQ2 (IntAct/BioGRID) [PMID 29128334]; COQ9 (BioGRID) [PMID 27499296]; COX15 (IntAct/BioGRID) [PMID 23260140, 29128334]; COX7A2L (BioGRID) [PMID 31536960]; CSAG1 (IntAct) [PMID 32761762]; CSK (IntAct/BioGRID) [PMID 31980649]; CTCF (BioGRID) [PMID 30459231]; CTNNB1 (BioGRID) [PMID 27684187]; CUL2 (IntAct/BioGRID) [PMID 21145461]; CUL3 (IntAct/BioGRID) [PMID 21145461, 35563538]; CUL4A (BioGRID) [PMID 32235678]; CUL4B (BioGRID) [PMID 28225217]; CUL9 (BioGRID) [PMID 31343991]; CYB5R1 (BioGRID) [PMID 31536960]; CYB5R3 (BioGRID) [PMID 31536960]; CYC1 (BioGRID) [PMID 26344197]; CYLD (BioGRID) [PMID 27591049]; DDOST (BioGRID) [PMID 22939629]; DDRGK1 (BioGRID) [PMID 32807901]; DDX24 (BioGRID) [PMID 35864588]; DHRS4 (BioGRID) [PMID 33961781]; DHX15 (IntAct) [PMID 29021621]; DNAJC12 (BioGRID) [PMID 33961781]; DTX3 (BioGRID) [PMID 33403043]; DUX4 (IntAct/BioGRID) [PMID 26816005].
SLC25A3 interacts with DYRK2 (BioGRID) [PMID 19287380]; E2F3 (IntAct) [PMID 22157815]; E2F4 (BioGRID) [PMID 35253629]; EED (BioGRID) [PMID 24457600]; EEF1A2 (BioGRID) [PMID 33961781]; EFTUD2 (BioGRID) [PMID 28515276]; EGFR (IntAct) [PMID 15657067, 24189400]; EGLN3 (BioGRID) [PMID 26972000]; ELK1 (IntAct/BioGRID) [PMID 31980649]; EMD (BioGRID) [PMID 34079125]; ERBB2 (IntAct/BioGRID) [PMID 24189400, 35384245]; ESR1 (IntAct/BioGRID) [PMID 31527615, 33731348]; ESR2 (BioGRID) [PMID 29509190]; ESRRB (BioGRID) [PMID 24189400]; EZH2 (BioGRID) [PMID 36517590]; FBXO42 (BioGRID) [PMID 36129980]; FBXO6 (BioGRID) [PMID 22268729]; FBXO7 (BioGRID) [PMID 27503909]; FBXW7 (BioGRID) [PMID 33658012]; FGFR4 (IntAct/BioGRID) [PMID 35384245]; FLNC (BioGRID) [PMID 33961781]; FLT4 (IntAct/BioGRID) [PMID 35384245]; FURIN (BioGRID) [PMID 34709727]; FUS (BioGRID) [PMID 25192599]; FZR1 (BioGRID) [PMID 33306668].
SLC25A3 interacts with G3BP1 (IntAct) [PMID 34901782]; G3BP2 (IntAct) [PMID 34901782]; GABARAP (IntAct) [PMID 20562859]; GABARAPL1 (IntAct) [PMID 20562859]; GABARAPL2 (IntAct) [PMID 20562859]; GABRA1 (BioGRID) [PMID 36030824]; GAPDH (IntAct) [PMID 25417112]; GATA4 (BioGRID) [PMID 35182466]; GNB2 (BioGRID) [PMID 37689310]; GNG5 (BioGRID) [PMID 31536960]; GPRC5A (BioGRID) [PMID 22939629]; GRB2 (IntAct/BioGRID) [PMID 12577067, 31980649]; GRHL1 (IntAct) [PMID 35013237]; GRWD1 (BioGRID) [PMID 29991511]; GSK3A (BioGRID) [PMID 36779422]; GSK3B (BioGRID) [PMID 36779422]; H4C1 (BioGRID) [PMID 30804502]; H4C11 (BioGRID) [PMID 30804502]; H4C12 (BioGRID) [PMID 30804502]; H4C13 (BioGRID) [PMID 30804502]; H4C14 (BioGRID) [PMID 30804502]; H4C15 (BioGRID) [PMID 30804502]; H4C16 (BioGRID) [PMID 30804502]; H4C2 (BioGRID) [PMID 30804502]; H4C3 (BioGRID) [PMID 30804502].
SLC25A3 interacts with H4C4 (BioGRID) [PMID 30804502]; H4C5 (BioGRID) [PMID 30804502]; H4C6 (BioGRID) [PMID 30804502]; H4C8 (BioGRID) [PMID 30804502]; H4C9 (BioGRID) [PMID 30804502]; HADHA (BioGRID) [PMID 31536960]; HADHB (BioGRID) [PMID 31536960]; HDAC1 (IntAct/BioGRID) [PMID 31980649]; HDAC4 (BioGRID) [PMID 27684187]; HDAC5 (BioGRID) [PMID 21081666]; HDAC6 (BioGRID) [PMID 35676659]; HDGF (IntAct/BioGRID) [PMID 21907836]; HEXIM1 (BioGRID) [PMID 29845934]; HIF1AN (BioGRID) [PMID 26972000]; HSD17B12 (BioGRID) [PMID 26344197]; HSF1 (BioGRID) [PMID 36339263]; HSP90B1 (BioGRID) [PMID 26344197]; HSPA1A (BioGRID) [PMID 32687490]; HSPA1B (BioGRID) [PMID 32687490]; HSPA1L (BioGRID) [PMID 22939629]; HSPA5 (BioGRID) [PMID 36042349]; HSPA7 (BioGRID) [PMID 32687490]; HSPA8 (BioGRID) [PMID 27684187]; HSPB1 (BioGRID) [PMID 30669930]; HTT (IntAct) [PMID 32814053].
SLC25A3 interacts with HUWE1 (BioGRID) [PMID 25147182]; ICAM1 (BioGRID) [PMID 31536960]; IDH3A (BioGRID) [PMID 26344197]; IL4I1 (BioGRID) [PMID 888800000487]; ILVBL (BioGRID) [PMID 26344197]; INS (BioGRID) [PMID 32457219]; INSR (IntAct/BioGRID) [PMID 35384245]; IPO7 (BioGRID) [PMID 26344197]; IQCB1 (IntAct/BioGRID) [PMID 21565611]; ISG15 (BioGRID) [PMID 33024031]; ITFG1 (BioGRID) [PMID 25437307]; ITLN1 (BioGRID) [PMID 33961781]; JUN (IntAct) [PMID 25609649]; KATNIP (IntAct) [PMID 26714646]; KDF1 (BioGRID) [PMID 32239614]; KIF1C (IntAct) [PMID 36931259]; KPNA5 (IntAct) [PMID 22810585, 25158218]; L1TD1 (IntAct) [PMID 25702638]; LARP7 (BioGRID) [PMID 29845934]; LGALS9 (BioGRID) [PMID 31995728]; LGR4 (BioGRID) [PMID 24639526]; LRRC31 (BioGRID) [PMID 33005030]; LRRK2 (IntAct) [PMID 31046837]; MAD2L2 (IntAct/BioGRID) [PMID 29656893, 30154076]; MAP1B (BioGRID) [PMID 35777956].
SLC25A3 interacts with MAP1LC3A (IntAct) [PMID 20562859]; MAP2K2 (IntAct/BioGRID) [PMID 31980649]; MAP2K3 (IntAct/BioGRID) [PMID 31980649]; MAP2K5 (IntAct/BioGRID) [PMID 31980649]; MAP3K14 (IntAct/BioGRID) [PMID 31980649]; MAPK6 (IntAct/BioGRID) [PMID 26972000]; MAPK7 (IntAct/BioGRID) [PMID 31980649]; MAPT (IntAct) [PMID 35063084]; MBD1 (IntAct/BioGRID) [PMID 21653829]; MCM2 (BioGRID) [PMID 25963833]; MET (IntAct/BioGRID) [PMID 35384245]; METTL14 (IntAct/BioGRID) [PMID 29507755]; MEX3C (IntAct) [PMID 22863774]; MGST1 (BioGRID) [PMID 31536960]; MICALL2 (BioGRID) [PMID 36307841]; MICOS13 (BioGRID) [PMID 22939629]; MOV10 (BioGRID) [PMID 22658674]; MRPL10 (BioGRID) [PMID 22939629]; MRPL13 (BioGRID) [PMID 22939629]; MRPL14 (IntAct) [PMID 23260140]; MRPL17 (BioGRID) [PMID 22939629]; MRPL2 (BioGRID) [PMID 22939629]; MRPL20 (BioGRID) [PMID 22939629]; MRPL30 (BioGRID) [PMID 22939629]; MRPL50 (BioGRID) [PMID 22939629].
SLC25A3 interacts with MRPL58 (IntAct/BioGRID) [PMID 20186120]; MRPL9 (BioGRID) [PMID 22939629]; MRPS26 (BioGRID) [PMID 22939629]; MRPS30 (BioGRID) [PMID 22939629]; MT-CO2 (BioGRID) [PMID 26344197]; MTCH1 (BioGRID) [PMID 26344197]; MTCH2 (BioGRID) [PMID 26344197]; MTX2 (BioGRID) [PMID 22939629]; MX1 (BioGRID) [PMID 25447205]; MYC (BioGRID) [PMID 20848231, 29467282, 35013218, 36424410]; MYCN (BioGRID) [PMID 35013218]; MYL12A (BioGRID) [PMID 22939629]; NAA40 (BioGRID) [PMID 33916271]; NAAA (BioGRID) [PMID 33961781]; NDUFA12 (BioGRID) [PMID 26344197]; NDUFA4 (BioGRID) [PMID 27499296]; NDUFB10 (BioGRID) [PMID 26344197]; NDUFB5 (BioGRID) [PMID 22939629]; NDUFB8 (BioGRID) [PMID 22939629, 26344197]; NDUFS1 (BioGRID) [PMID 26344197]; NDUFS8 (BioGRID) [PMID 26344197]; NDUFV2 (BioGRID) [PMID 22939629]; NDUFV3 (BioGRID) [PMID 22939629]; NEK4 (IntAct/BioGRID) [PMID 25798074]; NF2 (BioGRID) [PMID 26549023].
SLC25A3 interacts with NFKB1 (IntAct) [PMID 25609649]; NFX1 (BioGRID) [PMID 31059266]; NINL (BioGRID) [PMID 26485645]; NKX2-1 (BioGRID) [PMID 28192407]; NMRAL1 (BioGRID) [PMID 31796584]; NOD2 (IntAct/BioGRID) [PMID 30833792]; NOS2 (BioGRID) [PMID 23438482]; NPM1 (BioGRID) [PMID 23402259]; NR2C2 (BioGRID) [PMID 30463901]; NTRK1 (IntAct/BioGRID) [PMID 25921289, 35384245]; NTRK3 (IntAct/BioGRID) [PMID 35384245]; NXF1 (BioGRID) [PMID 22658674]; OBSL1 (BioGRID) [PMID 31343991]; OCIAD2 (BioGRID) [PMID 31536960]; OTUB1 (IntAct/BioGRID) [PMID 26752685]; P2RY6 (IntAct/BioGRID) [PMID 30833792]; PAGE4 (BioGRID) [PMID 32698014]; PAK1 (IntAct/BioGRID) [PMID 31980649]; PC (BioGRID) [PMID 26344197]; PDHA1 (IntAct/BioGRID) [PMID 29128334]; PDHX (BioGRID) [PMID 22939629]; PGR (IntAct) [PMID 33846359]; PHB1 (BioGRID) [PMID 27025967, 31536960]; PHB2 (BioGRID) [PMID 31536960]; PIH1D1 (BioGRID) [PMID 28515276].
SLC25A3 interacts with PINK1 (BioGRID) [PMID 31300519]; PLEKHA4 (BioGRID) [PMID 31091453]; PPEF1 (IntAct/BioGRID) [PMID 28330616]; PPP2R1A (BioGRID) [PMID 26344197]; PPP2R1B (BioGRID) [PMID 26344197]; PPP2R2C (BioGRID) [PMID 19156129]; PRDX3 (BioGRID) [PMID 31536960]; PRKCE (IntAct/BioGRID) [PMID 31980649]; PRKCG (IntAct/BioGRID) [PMID 31980649]; PRKCI (IntAct/BioGRID) [PMID 31980649]; PRKCZ (IntAct/BioGRID) [PMID 29491746, 31980649]; PRKN (BioGRID) [PMID 24244333, 32929329, 35256949, 35509820]; PRPF8 (BioGRID) [PMID 28515276]; PSMB10 (BioGRID) [PMID 35271311]; PTEN (BioGRID) [PMID 26561776, 31685992]; PTPA (BioGRID) [PMID 19156129]; PTPMT1 (BioGRID) [PMID 27499296]; PTPN1 (BioGRID) [PMID 22939629]; PXN (IntAct/BioGRID) [PMID 31980649]; QSOX2 (BioGRID) [PMID 22939629]; RAB1A (BioGRID) [PMID 26344197]; RAB7A (BioGRID) [PMID 26344197, 31536960]; RAF1 (IntAct/BioGRID) [PMID 31980649, 36244648]; RALB (IntAct/BioGRID) [PMID 31980649]; RARA (BioGRID) [PMID 23402259].
SLC25A3 interacts with RBX1 (BioGRID) [PMID 30349055]; RC3H1 (BioGRID) [PMID 26170170, 30209976]; RC3H2 (BioGRID) [PMID 30209976]; RCN1 (BioGRID) [PMID 26344197]; RECQL4 (BioGRID) [PMID 29229926]; RHBDD2 (IntAct/BioGRID) [PMID 32296183]; RHOA (IntAct/BioGRID) [PMID 31871319, 31980649]; RHOB (BioGRID) [PMID 34079125]; RHOJ (BioGRID) [PMID 31871319]; RIN3 (IntAct/BioGRID) [PMID 32552912]; RIPK3 (IntAct) [PMID 14743216]; RIPK4 (IntAct/BioGRID) [PMID 26972000]; RNF113A (BioGRID) [PMID 35819319]; RNF4 (BioGRID) [PMID 29180619]; RNF8 (BioGRID) [PMID 35831895]; RPL10 (BioGRID) [PMID 22939629]; RPL27 (BioGRID) [PMID 22939629]; RPN1 (BioGRID) [PMID 26344197]; RRP1B (IntAct) [PMID 20926688]; RUFY1 (BioGRID) [PMID 36282215]; SCCPDH (BioGRID) [PMID 31536960]; SCD (BioGRID) [PMID 26344197]; SCFD1 (BioGRID) [PMID 22939629]; SDHA (IntAct/BioGRID) [PMID 29128334]; SDHB (BioGRID) [PMID 26344197].
SLC25A3 interacts with SEC61B (BioGRID) [PMID 31536960]; SFXN1 (IntAct/BioGRID) [PMID 23260140, 31536960]; SFXN2 (BioGRID) [PMID 22939629]; SFXN4 (IntAct) [PMID 23260140]; SH3BGRL (IntAct/BioGRID) [PMID 31980649]; SH3KBP1 (IntAct/BioGRID) [PMID 31980649]; SLC16A11 (IntAct) [PMID 28666119]; SLC25A11 (IntAct) [PMID 23260140]; SLC25A19 (IntAct) [PMID 23260140]; SLC25A20 (BioGRID) [PMID 31536960]; SLC25A24 (IntAct) [PMID 23260140]; SLC39A10 (BioGRID) [PMID 33961781]; SMAD2 (IntAct/BioGRID) [PMID 18729074]; SMURF1 (BioGRID) [PMID 23184937]; SNAI1 (BioGRID) [PMID 29331416]; SNIP1 (BioGRID) [PMID 30404004]; SOAT1 (IntAct/BioGRID) [PMID 29128334]; SOCS1 (IntAct/BioGRID) [PMID 31980649]; SPG7 (BioGRID) [PMID 22939629]; SPRTN (BioGRID) [PMID 33567341]; SQOR (BioGRID) [PMID 22939629]; SQSTM1 (BioGRID) [PMID 30581152]; SRC (IntAct/BioGRID) [PMID 31980649]; SSR4 (BioGRID) [PMID 26344197]; STAU1 (BioGRID) [PMID 30948266].
SLC25A3 interacts with STIP1 (BioGRID) [PMID 33239621]; STOML2 (BioGRID) [PMID 26344197]; SUGP2 (BioGRID) [PMID 22939629]; TAF1 (BIND) [PMID 12808131]; TBX3 (BioGRID) [PMID 27684187]; TECR (BioGRID) [PMID 26344197]; TEX101 (IntAct/BioGRID) [PMID 30097533]; TIMM50 (IntAct) [PMID 23260140]; TM9SF2 (BioGRID) [PMID 22939629]; TMCO1 (BioGRID) [PMID 26344197]; TMED4 (BioGRID) [PMID 22939629]; TMEM106B (BioGRID) [PMID 33545068]; TMEM126A (BioGRID) [PMID 22939629]; TMEM177 (BioGRID) [PMID 22939629]; TMEM205 (BioGRID) [PMID 31536960]; TMEM259 (BioGRID) [PMID 33961781]; TMEM41B (BioGRID) [PMID 30352685]; TMEM65 (IntAct) [PMID 23260140]; TMPO (BioGRID) [PMID 28902428]; TNFRSF1A (IntAct) [PMID 14743216]; TNFRSF1B (IntAct) [PMID 14743216]; TOMM20 (BioGRID) [PMID 22939629]; TOMM22 (BioGRID) [PMID 26344197]; TOMM40 (BioGRID) [PMID 26344197]; TOMM5 (BioGRID) [PMID 31536960].
SLC25A3 interacts with TONSL (IntAct/BioGRID) [PMID 21113133]; TOP1 (IntAct/BioGRID) [PMID 30021884]; TP53 (BioGRID) [PMID 32807901]; TRADD (IntAct) [PMID 14743216]; TRIM25 (BioGRID) [PMID 29117863]; TRIM28 (BioGRID) [PMID 29955894]; TRIM31 (BioGRID) [PMID 34650049]; TRIM37 (BioGRID) [PMID 33194618]; TRIM67 (BioGRID) [PMID 36215168]; TUBA1A (IntAct/BioGRID) [PMID 29568061]; TUBA1C (IntAct/BioGRID) [PMID 26496610]; TUFM (BioGRID) [PMID 26344197]; TYRO3 (IntAct/BioGRID) [PMID 35384245]; UBE2M (BioGRID) [PMID 28581483]; UBE2O (BioGRID) [PMID 36273042]; UBL4A (BioGRID) [PMID 23246001]; UBR5 (BioGRID) [PMID 32867711]; UFL1 (BioGRID) [PMID 32807901]; UNC93B1 (IntAct/BioGRID) [PMID 30833792]; UNK (BioGRID) [PMID 25737280]; UQCRQ (BioGRID) [PMID 26344197]; USP11 (BioGRID) [PMID 36490346]; USP53 (BioGRID) [PMID 35654790]; VAV1 (IntAct/BioGRID) [PMID 31980649]; VCP (BioGRID) [PMID 26344197].
SLC25A3 interacts with VDAC1 (IntAct/BioGRID) [PMID 29128334, 31536960]; VDAC3 (BioGRID) [PMID 26344197, 31536960]; VIRMA (BioGRID) [PMID 29507755]; WDR5 (BioGRID) [PMID 33022573]; WDR76 (BioGRID) [PMID 31353912]; WWP2 (BioGRID) [PMID 31048545]; YAP1 (BioGRID) [PMID 30472188]; YTHDF1 (BioGRID) [PMID 33961781]; YWHAG (HPRD) [PMID 15324660]; ZBTB1 (BioGRID) [PMID 24657165]; ZBTB2 (BioGRID) [PMID 33301849]; ZC3H18 (BioGRID) [PMID 29298432]; ZEB1 (BioGRID) [PMID 34462429]; ZNF598 (BioGRID) [PMID 28685749]; ZNF746 (BioGRID) [PMID 25315684]; ZRANB1 (BioGRID) [PMID 35944360].
SLC25A3 is in a complex with ACTB (CORUM) [PMID 29106904]; ANP32A (CORUM) [PMID 29106904]; C1QBP (CORUM) [PMID 29106904]; PSMA1 (CORUM) [PMID 29106904]; PTMA (CORUM) [PMID 29106904].